Ebf1 (early B cell factor 1)
Mus musculus, TFLink, small-scale evidence

Targets (10):
- Zfp521 (zinc finger protein 521): chromatin immunoprecipitation assay, inferred by curator [GTRD, TRRUST]; PMID 23209378, 29087512, 27924024, 18338816
- Igll1 (immunoglobulin lambda-like polypeptide 1): chromatin immunoprecipitation assay, inferred by curator [GTRD, ORegAnno, PAZAR, TRRUST]; PMID 26578589, 18971253, 27924024, 29087512, 12748286
- Omp (olfactory marker protein): chromatin immunoprecipitation assay, inferred by curator [GTRD, ORegAnno, PAZAR, TRRUST]; PMID 26578589, 9579406, 18971253, 27924024, 8474458, 29087512
- Pax5 (paired box 5): chromatin immunoprecipitation assay, inferred by curator [GTRD, ORegAnno, PAZAR, TRRUST]; PMID 26578589, 10435576, 18971253, 27924024, 29087512
- Cd79a (CD79A antigen (immunoglobulin-associated alpha)): chromatin immunoprecipitation assay, inferred by curator [GTRD, ORegAnno, PAZAR, TRRUST]; PMID 20385820, 26578589, 18971253, 27924024, 12446773, 29087512
- Bik (BCL2-interacting killer): inferred by curator [TRRUST]; PMID 14594818, 29087512
- Pparg (peroxisome proliferator activated receptor gamma): inferred by curator [TRRUST]; PMID 29087512, 17060461
- Tac4 (tachykinin 4): chromatin immunoprecipitation assay, inferred by curator [GTRD, ORegAnno, PAZAR, TRRUST]; PMID 20965576, 26578589, 18971253, 27924024, 29087512
- Zfp423 (zinc finger protein 423): chromatin immunoprecipitation assay, inferred by curator [GTRD, ORegAnno, PAZAR, TRRUST]; PMID 26578589, 18971253, 27924024, 29087512, 23209378
- Blk (Blk proto-oncogene, Src family tyrosine kinase): chromatin immunoprecipitation assay, inferred by curator [GTRD, ORegAnno, PAZAR, TRRUST]; PMID 14594818, 26578589, 18971253, 27924024, 29087512
